GO term: proton-transporting ATP synthase complex assembly
Species: Xenopus tropicalis
Database: Gene Ontology annotations
Description: The aggregation, arrangement and bonding together of a proton-transporting ATP synthase (also known as F-type ATPase), a two-sector ATPase found in the inner membrane of mitochondria and chloroplasts, and in bacterial plasma membranes.
Identifier: GO:0043461
Synonyms: F-type ATPase complex assembly
Parent terms: is a proton-transporting two-sector ATPase complex assembly
Child terms with annotated genes: mitochondrial proton-transporting ATP synthase complex assembly (2)
Aspect: biological process
Evidence codes: IEA electronic annotation

Genes annotated directly (1):
- atpaf2 (ATP synthase mitochondrial F1 complex assembly factor 2): acts upstream of or within, IEA

Further genes annotated to more specific terms (1):
atpaf1
